Organism: Danio rerio
Source: Alliance of Genome Resources curated wild-type expression
Aspect: zebrafish anatomy

Genes expressed here (1):
- mcamb (melanoma cell adhesion molecule b): (Pharyngula:Prim-5, RNA in situ)

Structure: primitive mesencephalic artery
Artery that branches dorsally from the cranial division of the internal carotid artery, then curves caudally along the dorsal medial wall of the eye capsule to drain into the PMBC just rostral to the midbrain hindbrain boundary.
Identifier: ZFA:0001062
Synonyms: PMsA
Parent terms: is a artery
